# SIRT1 negatively regulates rRNA expression

Organism: Homo sapiens
Source: Harmonizome dataset Reactome Pathways 2024
Set type: pathway
Association: protein-pathway associations from curated pathways
Measurement: association by literature curation

Genes (36):
- H2BC1 (H2B clustered histone 1)
- H2BC21 (H2B clustered histone 21)
- H2BC4 (H2B clustered histone 4)
- H2AC18 (H2A clustered histone 18)
- H2BC12 (H2B clustered histone 12)
- TAF1C (TATA-box binding protein associated factor, RNA polymerase I subunit C)
- H2BC12L (H2B clustered histone 12 like)
- H2BC15 (H2B clustered histone 15)
- H2BC17 (H2B clustered histone 17)
- RRP8 (ribosomal RNA processing 8)
- TAF1B (TATA-box binding protein associated factor, RNA polymerase I subunit B)
- H2BC11 (H2B clustered histone 11)
- H2AJ (H2A.J histone)
- H3C15 (H3 clustered histone 15)
- H2BC26 (H2B clustered histone 26)
- SIRT1 (sirtuin 1)
- H3-3A (H3.3 histone A)
- H2BC3 (H2B clustered histone 3)
- H3C8 (H3 clustered histone 8)
- H2AC6 (H2A clustered histone 6)
- TAF1D (TATA-box binding protein associated factor, RNA polymerase I subunit D)
- TBP (TATA-box binding protein)
- H2BC5 (H2B clustered histone 5)
- H2AZ2 (H2A.Z variant histone 2)
- SUV39H1 (SUV39H1 histone lysine methyltransferase)
- H2AC7 (H2A clustered histone 7)
- TAF1A (TATA-box binding protein associated factor, RNA polymerase I subunit A)
- H2AC20 (H2A clustered histone 20)
- H2AB1 (H2A.B variant histone 1)
- H2BC9 (H2B clustered histone 9)
- H2AC4 (H2A clustered histone 4)
- H2BC13 (H2B clustered histone 13)
- H2AX (H2A.X variant histone)
- H2BC14 (H2B clustered histone 14)
- H4C1 (H4 clustered histone 1)
- H2AC14 (H2A clustered histone 14)

Link: https://reactome.org/PathwayBrowser/#/R-HSA-427359
